Organism: Homo sapiens
Source: Harmonizome dataset Pathway Commons Protein-Protein Interactions
Set type: interacting protein
Association: protein-protein associations from low-throughput or high-throughput protein-protein interaction data
Measurement: association by data aggregation

Genes (470):
PTP4A1, RAP1A, TSG101, VPS51, ARL15, CSNK2A2, VPS28, RAB35, RAB2A, HOOK2, RANGAP1, STK39, BLOC1S1, RHOT2, ERLIN2, TELO2, GBF1, GOLT1B, VPS26A, RAB21, PITPNA, VPS25, STEAP3, ERBB3, CDK11A,
DOCK1, VPS52, AP2M1, CLPB, HLA-B, EXOC4, COPB2, LIN7C, GRTP1, PSAP, AGK, EXOC2, SCAMP4, ABR, EXOC5, VPS39, EXOC8, APPL2, AP2A1, ILK, WASHC4, ZFPL1, MAPK8, MYC, MOB1B,
TGFBRAP1, AP2A2, SH2D3A, SACM1L, GNAQ, XPO7, PRKDC, PRKAB1, STAT3, KNTC1, CDC42, KIF11, SEPTIN11, COG3, SEC61B, STK38, SMC1A, MOSPD2, IST1, SNX5, MAP1S, SCARB2, E2F1, BAIAP2, RAB8A,
LAMTOR3, ARHGAP17, ITPK1, DYNC1I2, DYNLRB1, LEMD3, USO1, PDS5B, PGAM5, BIN1, TAOK3, SNAPIN, ECSIT, USE1, GOLIM4, NSF, MAPK13, SKP1, FIG4, RAP2B, ERBIN, STOML2, LAMP2, CLTA, NAPA,
PHLDA3, PLEK2, GADD45GIP1, GPRC5A, NEU1, SEL1L, STX18, HAX1, RAB9A, SNX3, TRAPPC5, TNFAIP8, SEPTIN9, SEPTIN8, RAB13, STXBP2, ELMO3, SNX14, ERGIC1, EXOC7, RRAS, ATP6V0C, GDI2, COPZ1, SCYL1,
PDZD8, YIF1A, VPS33B, TAP2, PLIN3, ARL6IP1, GOSR1, SMAD4, VPS45, GTPBP1, TBC1D15, OSBP, ARHGEF2, PLEKHA1, SNAP23, CUX1, COG5, PPM1B, MVP, STAT5A, GNA11, ATR, VPS35, PPP2R2A, STARD7,
DYNC1LI2, BLOC1S4, EPB41L5, PPP2R1B, ARHGEF1, PIK3R4, VPS36, FLII, STAT5B, TRAPPC3, RHOF, NAGLU, CALM1, BLOC1S2, SEC31A, AP3S1, ATP6V1E1, RBX1, SNX7, AP3M1, PLA2G4A, RAP1GDS1, ATG3, CLN5, MAPK3,
TM9SF1, ARFRP1, PRKAR2A, ATP6V1C2, DOCK5, RAB5B, TBC1D4, EPHB2, ARHGEF10L, EPB41L2, RHOG, EXOC1, ROCK1, KHDRBS1, VPS16, ARHGAP1, PTK2, SNX6, MYO6, DYNLL1, PIK3R1, SYK, RAB18, RAB5A, SYNJ2BP,
ARCN1, LAMP1, VASP, CISD2, STAT6, ATP6V1B2, COG4, HAUS3, RAB20, GOPC, RUFY1, ANXA6, FGD4, GM2A, SEC61A1, ARFGEF2, PACSIN2, XPO4, PSEN1, RAB1B, STX5, KLC1, RALA, STX7, NEK9,
SNX17, ABI1, VAMP3, BCAP31, LSG1, SMAD2, TXLNA, RIN1, NRAS, WASH2P, CHMP6, EXPH5, STX4, RSU1, TAGLN2, TRAF3, TUBGCP2, STX3, SMC3, ACAP2, ARFGEF1, VPS29, NIBAN2, DCTN2, GAPVD1,
ANXA9, KLC2, SIGMAR1, TJP2, SNX2, PMF1, WLS, TLN1, GOLPH3L, NEK6, RANBP1, COPE, NF2, MAP2K2, CHEK1, STAT1, RPS6KA5, KIF5B, SNX27, MVB12A, LRBA, SEPTIN7, PLEKHF2, CDC42SE2, STX12,
GOLPH3, ARL8B, RALB, GSK3B, DNM1L, CDC42BPG, ATP6V1H, SNAP29, CKAP5, CDK5, AP2B1, PTPN9, CDC42BPB, AP1S1, STAM, EGFR, SNX12, SCAMP2, TBC1D17, ARHGEF26, RRAS2, PTPN1, TAOK1, MAP2K4, DUSP3,
SDF4, GBA1, TMED1, OSBPL11, DTNBP1, RPS6KA1, GOLGA7, TRAPPC4, CHP1, LANCL1, TNK1, RHEB, RHOT1, UNC93B1, MAPKAPK2, PICK1, WASHC5, VAPB, MTOR, PRKAA1, ADRM1, SGK3, PPP1CA, SHD, SNTB2,
NF1, PDS5A, PDCD4, BNIP1, ARHGAP8, NKIRAS2, CSNK1D, PRKAG1, TAP1, PCTP, ATP6V1D, HAUS1, STX17, VTA1, RAB1A, TTI1, VPS33A, SH3GLB1, EHD1, SNF8, WDFY3, SNX9, SNX1, MAX, USP9X,
VAPA, ERGIC2, RABL2A, SEC61G, HIP1, SH3GL2, ARAP3, KLC4, PPT1, TBC1D9B, CAB39, ZWILCH, LYN, FGD3, NAAA, RPS6KA3, FNBP1L, ATP6V1A, RMND1, RAB43, NAPG, STXBP3, TRIM28, ARHGAP18, RAC1,
CASK, SNX15, TBC1D10B, EXOC3, AP3B1, PCYOX1, VAC14, SPC25, SCFD2, VRK1, RAB25, CDIPT, CDK1, VPS37B, SELENBP1, SFT2D2, SNX13, DYNC1LI1, SCAMP3, TSC1, DIAPH1, SH3BP1, PTPN6, MON2, CTSA,
SEPTIN10, RHOA, ARL5A, NEDD1, TTC19, GOSR2, SEC22B, HIP1R, RAB3GAP2, EHD4, SCAMP1, ANKFY1, MAD2L1, ANAPC7, SH3GLB2, HOOK1, SLC30A9, CIB1, JAK1, HGS, MCM2, VPS11, EXOC6, PHLDA2, SMC4,
FERMT1, CLCN7, RIC8A, TAF1, VPS18, NCAPG, REPS1, SNX8, XPOT, YKT6, SEPTIN2, OSBPL3, TBC1D1, MAPK14, ACSF2, DOP1B, CLASP2, ARAF, MAP2K3, MAPK1, PITPNM1, CDC23, OSBPL8, COPB1, URGCP,
MYOF, OXSR1, RAB7A, NCSTN, IRF9, ZW10, PTK2B, RB1, WDFY1, AP3D1, CPLX1, ARL2, SNX4, CALR, ARF6, DGKQ, RPS6KA4, NUDC, HTT, RINT1

Gene set: GALC
galactosylceramidase. This gene encodes a lysosomal protein which hydrolyzes the galactose ester bonds of galactosylceramide, galactosylsphingosine, lactosylceramide, and monogalactosyldiglyceride. Mutations in this gene have been associated with Krabbe disease, also known as globoid cell leukodystrophy. Alternate transcriptional splice variants, encoding different isoforms, have been characterized. [provided by RefSeq, Jul 2008] (NCBI Entrez Gene Database, 2581)
Link: http://www.ncbi.nlm.nih.gov/gene/2581
